Organism: Homo sapiens
Source: Harmonizome dataset GeneRIF Biological Term Annotations
Set type: biological term
Association: gene-biological term associations from literature-supported statements describing functions of genes
Measurement: association by literature curation

Genes (2259):
SELP, CLCN1, DAOA, ATRX, FLT1, PTH1R, ROCK1, TSG101, ATP1A1, TUBA1A, PTEN, RHCE, YY1, SELE, PAX8, GNAS, HBE1, OTSC5, PDE4D, INS, RUNX2, TLR4, AQP1, ITGB5, PAX5,
WNT3A, CD19, TNFRSF8, FDCSP, CEACAM6, TRADD, MTRFR, DDIT3, TPT1, TGM6, DCTN1, ATOH1, CYP2A6, NPHP3, EVC, TPI1, EGR1, MIR135B, IL24, IL9, DLG5, GBE1, PON1, MT-TL1, KCNA5,
SPRY1, COL2A1, PARK7, MYH14, IDS, HYCC1, ALG1, IL3, SEMA7A, FHOD1, SGCE, EDN3, MIR155, CCR6, KRT1, LRP1, NOTCH2, ECEL1, S100A6, SFRP1, PCDH15, AKT1, ERCC5, FABP7, HNRNPA2B1,
SELENON, FERMT2, B2M, GAS6, POMT2, PVT1, FOXC1, VPS13A, DDR2, LATS2, SPD3, PCSK9, EFTUD2, NLRP1, EDAR, NFE2L2, PIK3R1, CTNS, LDLR, PANK2, APOH, XRCC3, IGHMBP2, IFIH1, ADGRE2,
DNMT3B, PECAM1, PTGER4, VIM, MAPT, SLC34A3, IL1B, DUSP6, DSP, NCR1, CA12, LFNG, CA10, AFTPH, MT1A, GBA1, LGALS3, CD69, CREM, ITGB4, PRKCD, ACOX1, CFAP418, RASGEF1B, GDF5,
CD163, OPA3, IL1R1, EPHA3, CPB2, ZBTB33, RFX6, VDR, BLM, CREB3L1, E4F1, SCN1A, SDHB, NAT2, SCN1B, GFM2, FOXC2, BMP6, IL21R, IL12B, F2RL1, LATS1, RRM1, SCN4A, SEM1,
EMD, SEMA3A, OGA, NTS, PEX6, PROK1, ACVRL1, STIM2, AREG, MSH6, CCR5, LZTFL1, NOX4, MYO6, SUCLG1, TOR1A, LETM1, CFL1, SALL1, AKAP10, GLB1, PLAUR, VPS13B, MED15, BMP15,
CEACAM1, FKBP5, SELPLG, VCL, ITGB8, NR0B1, CRELD1, EGFL7, CNTN4, PTK2, SLC9A9, CHFR, KCNK18, IKBKG, FKTN, EPHA2, PRKN, KCNV2, PDZK1, CHMP2B, LIMK1, ABO, SRY, MTRR, COL1A2,
ZFYVE9, TNC, PRPH2, CRYBB2, DLC1, TEAD1, SMPD1, TET2, SQSTM1, AD10, FBXW11, SHMT1, FGF2, ITGA5, MSH3, ACE, MT-TG, TMX3, MCL1, BRAP, MAPK1, PAWR, MIR218-1, SLC6A3, RAB27B,
DAB2, BCS1L, CDX2, DNMT3A, LMO3, HMMR, CDKAL1, PTK2B, TPBG, ERBB2, GDF2, CXCR1, CD55, BAX, TSLP, NDUFS1, ATP2A2, ENPP1, ABCA12, PPP1R1A, ALCAM, MIR24-1, RAG1, MIR21, F9,
WT1, REEP1, SLC52A2, APOA5, SCLT1, SH3GL3, NGF, ADD2, XRCC5, ETS1, CGA, CLIC4, NOS3, HNF1A, HOXB7, PRKAR1A, CD14, WNT4, SETX, UQCRQ, NPPC, HLA-E, ACADS, KRT16, TACSTD2,
RAB28, ADORA1, SHBG, STEAP4, ACTB, LMAN1, TSPYL2, POMT1, ABI1, ABCA3, GFAP, BCL2A1, BCR, UNC5B, ADORA2B, F8, USH1K, MAP2K1, MYBPC3, IRS4, DISC1, LDLRAP1, CCN5, WDR36, ANO3,
RHOB, MID1, MYOF, NCR2, MSTN, TTLL5, HPRT1, CAT, CLDN1, CHD7, AGER, HSPB1, MYOC, UQCRFS1, PICALM, COL4A2, TGFB1, PROX1, HOXC9, SOX9, MYCN, MRAP, OFCC1, KCNH2, ROM1,
GRM6, SMAD2, DEFA3, TXN, CDC25C, NEK8, PRMT5, POU1F1, IL23R, COL16A1, SLC19A2, RHOC, CCR4, ANKS6, TGM1, PTPN1, SERPINE1, KCNMB1, EHF, UMOD, FOXG1, LIN28B, CD24, PRKCG, HBA1,
PPARA, ATF2, NFKB1, HLA-A, H3-4, MYH8, BCL2, CALCR, PHOX2B, NOL7, ADA, CDSN, OTX2, CCNB1, TRPM1, FANCB, E2F5, SRSF1, CBS, MAP2K5, SLC31A1, TTF1, ENTPD1, LRP6, CXCR6,
KPNA2, DFFB, NIPSNAP1, BMP2, FXYD5, CD274, TBP, NRXN3, CBFB, SELENOS, TGM2, CD80, ADCY8, SNORD115-1, AFG3L2, CES1, SLC24A5, PLCG1, ATP5PF, TIMP1, BSCL2, F13A1, TAS2R38, NR3C1, SF1,
RNF135, FPR1, ATXN3, CDH13, HRAS, BMI1, HP, HIF1A, GJB4, TBX3, VASP, ABCB6, NPR2, H2AX, ORC4, SDC2, EGLN1, ABCC1, HAS2, WTIP, PLAU, GYPB, MIR137, XRCC6, CIP2A,
TIMP3, TECTA, EN2, TNK2, BCCIP, NLRP3, GRIN2B, SH3KBP1, POU2F1, TWIST1, FLT3, CFB, HBA2, SNAI1, CD63, ICAM1, B3GAT1, GRHL2, PRPF31, MMP7, GRM7, TFAP2A, CYP3A4, FGFR3, TAFAZZIN,
PRDX6, SLC9A1, UBA6, GATA6, LRRK2, SHH, PRF1, GJB6, IL1RN, CLEC9A, NKX2-5, GLTP, PLAAT4, WFS1, KIF21A, NUAK1, CYBB, PDCD4, TRPC6, VKORC1, FBN1, IGF2BP2, SCGB1A1, MAX, WNT7A,
CYP2D6, TAP1, TRAF6, MUC5AC, ST3GAL6, HMGB1, HOXC8, MFN2, FUT4, BACE1, GABPA, GJB1, PRC1, ITGAM, CLCN3, DHCR24, NR4A2, IGF2R, SPARC, CDHR1, SREBF2, BTN3A1, HEY2, KIF11, DNAJB6,
STAT3, WNK1, FOXO3, CLRN1, CACNA1H, MEFV, SREBF1, RHO, DAXX, CHRM2, FHL1, SHOX, CEBPE, HDAC2, AARS1, CREBBP, LTA, TNF, MERTK, COL5A2, CALR, MTDH, ARX, CPT2, NR1H4,
PACS1, LIPN, ITGA3, NOXA1, KRT7, F5, FKBP1B, TACR3, MBD1, AR, MYBL2, ATP2A3, FGF1, DCTN4, NTRK3, SAT1, IL7R, CD82, CD27, CLDN3, KCNJ1, SAMD9, AVPR1A, BEST1, VCAN,
MBTPS2, TNFRSF11A, MT-ND3, RCN1, HLA-B, IRAK2, BAMBI, PTTG1, GABBR1, LAMB3, LOXL2, CHGA, GSTP1, PCCB, NRTN, MRC1, MSX1, GGA1, TARDBP, LGALS2, ATXN7L3B, CANX, RAC1, AURKA, PRKCI,
ACVR1, CGB3, LHCGR, ADM, CRH, SRA1, PRPF8, LIN7C, NRAS, MIR148A, REL, KIT, MTO1, TMPRSS2, GAD2, JAK2, GJB2, EGR2, POU3F4, MME, STAT1, RS1, FKRP, TTF2, CNKSR2,
SLC7A7, FURIN, IL21, STAT5B, HES1, F10, TOR2A, ARFGEF2, PRPF3, WTAP, ERG, STAT4, SETD7, IPO13, RP2, MT-ND4, CFAP53, NCAN, USH1C, SHC1, CNBP, ARG2, VWA5A, CLN8, SLC6A4,
EIF4G1, MC4R, GCSAM, F7, VPS33B, ING4, TGFB1I1, CD28, CDC73, PLXNB1, S100A10, HLF, IGF1R, TGFB3, EHMT2, TPR, AGTR1, PLAG1, MMP3, KCNA1, RP1L1, GDAP1, YAP1, MYOCD, LDHA,
ACSL4, MYC, MIR373, ROR1, KCNN3, S1PR2, CSNK1D, LEP, LTBP2, SPP1, BMP4, TYROBP, POSTN, CD4, CTSB, ANKH, HNF4A, COL5A1, MYH11, SCGB2A2, CASR, IL2RA, PLS3, GJA1, GDI1,
CBX7, BSND, KDM6B, TNS3, MMP2, MRPL3, PRKCH, IGFBP5, TRO, ADRA2B, EIF2B5, STK11, ILK, DOCK4, AQP2, MKI67, MIR194-1, SPINK1, PKD2, GMPR2, THRA, PLD2, SNCG, BCL2L1, MIR375,
CD200, ENG, FOXF1, SELENOW, FOXA2, CASP3, ALPL, VEGFA, FCGR3A, HOXA10, TRIP6, SLC39A6, CARD8, MIR126, CYP21A1P, GABRB1, F12, SLCO1B1, ID1, STXBP5, MCCC2, ITGA9, BGLAP, PLCG2, BNIP3,
PRKD2, SLC2A1, EGLN3, MGAM, NCR3, SPTBN2, ALOX5, LSM4, GZMB, MSH2, DPP6, CST3, C1QTNF5, RPA1, CLCNKA, TRIM50, THY1, PEX5, APOC2, PDIA3, PALM2AKAP2, CNGA3, LCT, YWHAZ, GHRL,
TKTL1, NRXN1, IL15, PMS2, GLRA1, EFNB2, HFE, APTX, PROS1, TTN, NR2E1, S100A7, ATL1, FCGR2A, DEFB1, DCDC2, ALX4, GOSR2, F2, SEPTIN9, ADRA2A, SCGB3A1, MRTFA, TERT, POU5F1,
KCNJ12, ADRB1, FGFR1, VAV1, CNR2, AS3MT, SALL4, MMP28, HPGD, IRF6, EWSR1, TGFB2, MVK, CERKL, CHCHD1, MUC16, IK, AIP, ACKR5, TPH2, GABRA4, MC1R, STMN1, HESX1, HTT,
TGFBR2, PRKACG, TGFBR3, ADAMTS13, ST3GAL4, TAP2, SOS1, TNFRSF13C, PRRT2, BMPR1A, RYR1, GABRP, LRBA, LMNA, OFD1, FMR1, RELA, CTH, DAG1, COL6A1, OLIG2, HYAL1, CYP1B1, GNAI1, OTOF,
BIRC5, ALOX15, IL38, FZD7, CD8A, RANBP2, HERC2, TOPORS, MIR34B, SPATA7, HLA-DPB1, PPM1D, CASK, ZEB1, SLC12A7, ABCB11, COMT, TCF7L2, MVP, IL6R, NPSR1, SLC30A8, CACNA1A, EEF2, NFKBIL1,
BTBD9, MIR184, DMP1, PRRX1, FANCC, PTPRJ, ZFP36, RALA, TMSB4X, ASPM, KCNC2, PPFIA1, CNGB3, BFSP2, MEN1, ACTN1, BTK, ZAP70, RLIM, SLC4A1, ORC1, NPC1L1, PRKCA, TPM2, CTNND1,
ANGPT2, BBS2, IRF5, FH, SETBP1, PDHA1, IFNG, CLTRN, SMN1, CD36, TRPM7, RPGR, SLC26A4, LAMP2, OPRD1, RP1, AXIN1, SOX7, KCNQ1, CAV3, IDUA, TGIF1, PTPRZ1, PITX3, ATP7B,
ZMPSTE24, HBG2, LOC643387, ADRA1D, KCNJ11, PMP22, SH2D1A, LTC4S, MIR31, RET, GABARAPL2, MLANA, MAD2L1, METTL17, RUNX1, VGLL1, COL4A4, BMP1, METAP1, MIR187, ATP1A3, SNAI2, NOD2, TNFSF15, DBH,
PSMC5, F3, CACNA1D, RAB31, RHEB, NXF5, STX11, CHRNA5, ABCC6, CAV1, MYO1C, KCNQ2, TMPRSS6, UGT1A1, TIAM1, SAA1, CRISP2, ERRFI1, KRIT1, MCOLN1, CRISP3, IL2, MIR205, PGF, CX3CR1,
GAA, AFP, PIGF, ASS1, PDGFD, SYCE1, EPAS1, CLEC2B, CAVIN1, MIR100, CSF1R, RGS4, MUC1, TRD, ADGRV1, UCN2, CLPP, GNPTAB, RALBP1, RNF128, NTRK1, SRGAP3, C3, APOC1, PLEC,
HSPA9, LY9, CYSLTR2, IL15RA, NUMA1, COL6A3, FA2H, CCN4, ATP6V0A2, NOG, FZD4, GPIHBP1, MCAM, TUBB3, FAP, SFTPC, RAB8A, FAS, SACS, MT-TI, OCA2, STAU1, REN, SCN9A, PSMD4,
IDE, SMARCAL1, MIR429, KDM1A, KLF1, SLC25A37, S100B, PPARG, IVL, SCO2, DGUOK, ALMS1, MAOA, DYRK1A, COCH, LRP5, NTSR2, HBB, TMPRSS3, NID2, EZH2, TBX22, CCN6, NUMB, MPZ,
BCL3, ASXL1, XPC, GSTT1, CEBPB, EIF2B2, PKP2, ABCA5, ARHGAP31, TNXB, CX3CL1, MT-ND1, IL10, GP1BB, HBBP1, COL7A1, KDR, CD9, NDRG1, TCF3, CLDN6, IER3, NEU1, HGF, NAMPT,
ZYX, MCCC1, GBP1, KIN, AIM2, GK, TM9SF4, FOXP3, SFTPA1, SDC1, PRKD1, ALOX12, MS4A6A, ATG16L1, HSF2, H6PD, NT5E, SERPINF1, TAPBP, SOCS1, PTGES3, GARS1, TAC3, CACNA1F, FOXN1,
MIR106B, ADRB3, TGFBR1, CDH17, H19, ITGA2, HSD3B1, COL3A1, GDNF, INF2, KCNE4, GABRE, IFNA2, COL11A2, COL4A1, EP300, TNFRSF1A, GJA3, CITED1, BCAM, MIF, PEX26, NDN, TBC1D24, HYLS1,
PTHLH, RACK1, MAP3K7, UBE3A, CBL, DLGAP5, CD34, MIR223, CHD8, MIR221, HMGA1, CUL3, FUT2, TRIP10, STARD3NL, SLC40A1, ADCY5, MBL2, SLC9A6, TEK, COL6A2, GADD45A, MUTYH, PRKG2, MTPAP,
GLMN, PQBP1, ENPP3, TUFM, TRIM11, BARD1, FOSB, TRPV4, MPG, CLDN4, STIP1, ELN, SERPINB5, RAPGEF4, CASP8, MIR210, DHODH, BDNF, BAZ2A, ANKHD1, MRE11, NR1I2, CRIPTO, PRDM1, SLC19A3,
PPP2CA, CD33, CAPN10, SOX2, ITGB1, CHST6, CHAT, BMP7, BIRC6, HOXB1, TCF4, APP, PRPS1, ID3, ANGPT1, ADAMTS18, FOSL1, NTM, ABCB5, PAH, HOXA1, TSHR, DYSF, GTF2IRD1, RPE65,
PSEN1, PKIB, RMND5A, DNAJC13, LGR5, ABCB7, B4GALT1, RSPH1, DRD2, DCX, SOD1, PIK3CG, FASLG, PCNA, PKP3, MAGEL2, ORAI1, ARID5B, MRI1, PGK1, MAPK14, CDH1, CHEK1, CXCL12, NTSR1,
NDRG3, HSD17B10, TH, ITGB2, ABCC2, ASL, RRM2B, LMO2, SKI, TNNT1, CYP21A2, ARTN, SPAST, LGR4, ROR2, TADA1, PIGA, HTRA1, IL4R, ABCB1, ABCC11, NHS, SLC6A8, KRT12, TWNK,
NANOG, KLRK1, PHEX, CYP11B1, PSMA6, OPRM1, SACK1H, IFITM1, MCFD2, AURKC, TPMT, CTSC, FOSL2, TALDO1, RGS6, BTG2, ELANE, BECN1, ADD1, PDGFRA, KRT10, CRX, PTGIR, MPL, SCN5A,
KIFAP3, KRT20, RPL19, CCR1, GATA2, GABRB3, RBM3, DTNBP1, CES2, SLC39A14, RPSA, IL10RA, HLA-DRB1, BAP1, SURF4, IRF4, IFNA1, GNLY, JUP, DRD4, PNPLA2, C2, AGT, PROM1, SPI1,
FNDC5, CXCL1, CTNNA1, GCH1, SLC19A1, PKP1, RPS6KA1, OGN, TCIRG1, ITGB3, NHLH2, LMBR1, CD22, DIAPH2, CSK, TNFRSF1B, LAMB1, NR4A1, OPA1, NKX2-1, MYP2, LAMA3, TRPM8, CACNA2D1, SH3GLB1,
KEL, RECQL4, BHLHE41, SLURP1, NCK2, TMSB10, RETN, ELF3, KCNJ2, HLA-G, HPSE, NTRK2, SLC3A1, LPAR6, ENAH, IGFBP3, GAPDH, CDKL5, NPM1, PRKCZ, NRP1, COL1A1, APOE, IRF8, ATXN2,
DISP1, ABCG2, MITF, MTCP1, PSCA, AGL, EPHA5, CETP, CST5, CLIC1, TCIM, LIPA, NHEJ1, GUCY2C, TLR9, EGF, NEU3, LRAT, ABCA1, KITLG, NHLRC1, JAG1, FHIT, FTO, KMT2D,
FBLN1, MIR224, PSMD9, PRSS1, PROP1, GATA4, TRPM6, HSP90AA1, ALK, RELN, IKBKB, GNB3, IL12A, IDO1, SOX17, NCOR2, CCNH, PIEZO1, LHX3, DCLRE1C, MIR222, UBA1, CSPG4, IL17A, RASGRP3,
THBD, MDM2, GSC, GNMT, SOX4, PHKG2, PTS, ERCC2, MIR1-1, ASPNAT, RPS6KA3, S100A4, NRCAM, MIR20A, EYA1, BCAN, TBX5, BCL6, NIPSNAP2, CSF3, HTR4, MKKS, BMP3, PPP3R2, TPP1,
SLC16A2, TSC2, FGFR2, LAMA2, GLA, IL4, TRG, CDT1, EPOR, RAB5A, NCOA3, CCND3, HMGA2, FOXN3, RLBP1, PRKCSH, MCHR1, MT-ATP6, CYP2C9, SYNM, GANC, COL4A3, IL1A, G6PC3, SIRT1,
EPHA1, EIF5A, CNOT3, DEPDC5, CLN3, LIPE, B4GALNT2, GLI1, CXCR4, VIPR1, SLC26A2, HDAC6, CYP11A1, TBX1, RHOD, TNFSF13B, TRIM29, KANSL1, IBSP, CENPH, PTPN22, FOS, TEAD4, RRM2, NR5A1,
CA4, TACR1, FOXQ1, POLR1H, EIF4E, CCL2, TUBB2A, STIM1, NPPA, CFH, CDKN1A, BMPR2, BRAF, AICDA, COL17A1, SLC14A1, ING1, FASN, TLR2, S1PR1, IL6, PFN1, SKP2, SP1, OMG,
ETS2, SPR, PYCR1, TNFSF11, PPP3R1, PACRG, CTSW, HOXA5, DDX4, ABCD1, MS4A1, DTL, PRKCQ, VANGL2, CYLD, DNAJC6, MIR23B, CD5, PRDM2, BCHE, PAX2, HBEGF, HAX1, UNC5C, UBIAD1,
LIPH, TBX21, MIR340, NRG1, SMAD3, PRKACB, MYOG, TNFRSF11B, FECH, RYR2, GLI2, SLC45A3, IGFBP7, RDH5, MLH1, RNASEH2A, KRT9, CACNB2, CREG1, SNCB, PCDH19, ATM, MUC4, ALDH3A2, LARGE1,
MIR17, CALB2, RASA1, KMT2A, AZGP1, MYOT, NUDT1, SIRPA, LCAT, PKDCC, TTR, CD44, MTM1, SECISBP2, GTF2I, MIR34C, FSCN1, CFI, NAIP, BTC, L1CAM, TSC1, TCN2, STAM2, VCP,
IRS1, PAX9, PEX16, PLN, CLCNKB, GUCY2D, CASZ1, TP73, FLNA, SPHK1, CEBPA, PCSK1, NQO1, TCL1A, IL36RN, EBF2, SRF, MIR29A, MAF, SYK, CDH3, NDP, PGM3, HSF1, TULP1,
SOCS3, CYP2C19, ACVR1B, MECP2, HDAC1, MEF2A, PRKACA, WWOX, DLL4, PTPRC, ADIPOQ, RIN1, PNKD, CHGB, GABRG2, LPA, MED1, YBX1, GTPBP3, PROK2, NOTCH1, CDC42, GATC, PHF6, USH2A,
TG, RUNDC3B, CCNF, BCL11B, HTR2A, SCGB1D2, POLG, PLTP, GLI3, MDM4, SLC12A1, GSTM1, HMOX1, UBE2T, HRG, EXOC6B, TEAD3, DDX39B, EHMT1, HBD, NEDD4, GJA8, PEX12, APEX1, ALS2,
HAVCR2, MAGEA1, GKN1, CNTNAP5, RAB4A, DKK2, DCN, MAPK8IP1, LIF, PEBP1, ACKR1, NKX3-1, ZFPM2, LEF1, PYGM, TYR, TYK2, CD109, CD40LG, FERMT1, GPI, UTP20, GDF15, MRPL44, CTLA4,
BASP1, LBR, SOD2, NRIP1, GNRHR, SPG11, NFIA, CRHR1, SDHD, BCAP31, SORT1, AGR2, TNFAIP3, RTN4, DSPP, PSEN2, CDH11, PPARGC1A, FABP4, NEFL, CD40, DEL22Q11.2, CASP10, STAT6, DAPK1,
GPNMB, CD86, XRCC1, KLF5, FN1, ZNF512B, ITGA2B, NRL, COL10A1, MESD, FBN3, NAT1, TRPA1, LHB, ABL1, DRD3, CSF2RB, B3GALNT1, RBBP8, DDX39A, ANGPTL3, GFPT1, NET1, SEN6A, CCN1,
MSX2, E2F2, SPRY4, NSD2, ZFYVE26, DMPK, CTDSPL, FMO3, SBDS, CHAD, FCN1, KRT14, CLCN2, MMP1, PITX2, ZNF804A, CCND1, CFTR, WNT11, PCSK6, MEF2C, PRTN3, C9orf72, VWF, MICA,
APAF1, ACTA2, CRMP1, VPS54, RAB6C, FLCN, MYH9, LOXL1, LINGO1, VEGFC, DSTN, ATXN1, ZEB2, ANOS1, MAPK7, PTGER2, S100A2, COL4A5, TFR2, SNX3, APOBEC3G, MTA1, FLI1, HTR1A, BHLHA9,
CTSL, FSHR, LEPR, MIR190A, ANG, TNFRSF6B, APC, GUCA1A, CXCR2, AFF1, MEF2B, ALOX12B, ALX3, CAPN3, LAMB2, TLX3, PINK1, SCD, PIK3CA, FOXM1, PTPN23, NFKBIA, GPC3, NPC1, ENO1,
NIN, NR2E3, CYP27B1, DLK1, RAX, VRK1, PDCD1, CA8, PKHD1, FUT3, POLD1, TGFBI, LIPC, OPN1MW, FUS, FKBP10, LAMC2, FES, EFNB1, TINF2, XPA, PROKR2, CD247, CSF2, MTOR,
HNRNPK, AIF1, RAB3GAP2, SERPINA1, BANF1, STUB1, PTGDR2, PRNP, ATP1A2, PGR, SRC, CXCL8, HINT1, KRT8, TMPRSS15, CKAP4, RGR, PTN, CRYBA1, SCNN1B, RHBDD2, MMUT, SMN2, GATA1, SF3B1,
CDK2, TSEN54, CCN2, PDYN, GAD1, DNM2, TREM2, L2HGDH, EDA, MIR182, MUC2, WNT10A, CA6, CD46, FREM1, OPN1LW, ILF3, CRB2, ICAM2, TLR5, AIRE, KCNQ3, ACTN3, PROCR, FOXE3,
CHUK, SLC3A2, CD276, KCNJ10, APC2, PRAME, WNT5A, SETMAR, KRT18, NDUFV1, BBS4, CDX1, DNMT1, IL18, SCARB2, KRAS, IL12RB1, DFNA57, CLCN7, SYNRG, CDKN2A, NEWENTRY, LHX4, TLR7, ARSA,
RHD, USH1G, SLC30A10, ATXN10, BAG4, HOXA9, VEGFD, MGMT, GNE, NELFA, GSTA1, FBLN5, DLL1, GPX1, RDH12, TBXT, KIF5A, RIPK2, HEPACAM, RARA, AHR, PALB2, MYO7A, CHL1, PDGFB,
TP63, SI, PKNOX2, USF1, THBS1, TRPS1, MMP13, CETN2, IL13, NOTCH3, MAPK9, ST6GALNAC2, SNCA, B4GALT7, CNR1, PLK1, PTCH1, SOX11, TP53, NF1, ADRA2C, NES, PARP1, IFNL3, FOXP1,
INHBA, IDH1, PLA2G6, OCRL, DKK1, DOK7, PAX6, IDH2, AARS2, MIR200C, KCNMA1, ABCA4, SLC6A2, TRAPPC9, CCL4, CST6, TFE3, RASSF1, PROC, TIMP2, GGH, EXOSC3, PDCD1LG2, EPCAM, ANTXR1,
CRP, CASP9, OSBPL10, WAS, ATP1B3, LEMD3, GBF1, SLC39A13, SRD5A2, HOXD13, GOLPH3, RPGRIP1, DEPDC1B, DMBT1, FOXA1, ABCB9, NIPA1, CABP4, ALDH1A1, LTBP1, DMD, KLF4, ACTG1, KCNE1, MIR143,
PDCD2, CSF2RA, LMNB1, CYP19A1, GJA5, FGD1, G6PD, SERPINB4, MTHFR, COL8A2, MALT1, MYOZ2, CCR9, GJC2, WRN, FAAH, GHR, MEOX2, FGG, RNASET2, BBS1, CLDN7, PAX3, TNFRSF4, SCN8A,
MIR146A, ABCC8, CDKN1B, IL27, CASQ2, MIR328, B3GLCT, UCHL1, PHB1, ELAVL1, AMELX, CRYGD, ETV4, SYT13, PAK1, ESR2, GRN, SPRED1, ASCL1, EIF5A2, SPINK5, CLDN18, ISG15, ZIC3, ADRB2,
INSR, ITGA8, STEAP1, CXADR, BCL11A, MIR34A, RGS5, TNFSF4, HLA-DQA1, FUT1, RAD9A, KRT17, KCNJ5, LGI1, ANKRD11, C4A, MYH7, TOP2A, AK1, ACADM, ANXA2, AMACR, SYNJ1, PTP4A3, GNAO1,
HTRA2, PRELP, MLXIPL, VHL, PDE5A, MMP9, EGFR, MIR146B, TYRP1, RRBP1, CYSLTR1, FRMD7, GATAD2B, EXT1, MYH3, SLCO1A2, IMPDH1, CHRNA4, HNF1B, ALDOA, POLL, TLR3, ASAH1, TYMS, DRD1,
FBXW7, APOA1, KCNK2, APOB, TBK1, REG4, MMP14, CYP1A2, KRT5, MAPK3, CSF1, FERMT3, SIM1, POMGNT1, EZR, HLA-DQB1, BRCA1, KLRD1, FGF23, LOX, LAMP1, CCR3, HRNR, MRTFB, PTPN11,
FCGRT, ESR1, ERCC1, CHI3L1, SIK1, CSPP1, GP1BA, NR1I3, SP3, FRZB, PTAFR, ASPA, DDC, RUNX3, VCAM1, HLA-C, KERA, TTPA, TUBB4A, SOX10, PRKDC, KPNB1, B4GALNT1, RND3, JAK3,
PKD1, IGF1, MSRA, EPHX1, PALLD, SMAD4, MET, OSM, NHERF1, PRPH, NBN, SPG7, ARMS2, LYST, BBS9, YWHAE, CACNA1C, HARS1, CYBRD1, CRK, AZF1, SOST, NPHS1, PDGFRB, TF,
GTF2H5, TBXA2R, F2R, EDN1, MNX1, CBX5, NME1, RBPJ, RUMY1, IL17F, DUX4L1, CCN3, INPPL1, CSF3R, RELB, IGF2BP3, TLR8, ACKR3, OPCML, CDCP1, TGM5, IL33, FILIP1L, EYS, DEFA1,
BPTF, BRMS1, PTGS2, KLF2, KIF17, BTRC, NF2, HMGN3, SLC37A4, A4GALT, ID2, PRKAG2, GSK3B, STS, CLCN5, MALAT1, VAPB, TRPC3, CYP24A1, FLG, EPM2A, GCK, RB1, PPP3CA, IL22,
OAT, NCAM1, TRIB3, CXCR3, METTL13, FXN, IL3RA, MIR145, KRT19, SPTLC1, CRB1, CTNNB1, ENPP2, CRYAA, MIR96, CD74, IRGM, ITGAL, CLEC10A, ACP1, CDKN1C, PFKFB3, BCAR1, SCN4B, ITGA7,
LTF, MYT1L, RHOA, KLRF1, SPRY2, CCL23, DES, CALCA, TNNT2, KCNN4, ADORA2A, TBC1D32, CYP3A7, UXT, SCN2A, CTSD, BRCA2, SFPQ, PXN, GATA3, SLC8A1, IL17D, AIPL1, STX2, AOC1,
ITGAV, ACP2, MST1R, MYD88, G6PC1, CYP4V2, CA9, ITGA6, APOC3

Set: phenotype
The observable form taken by some character (or group of characters) in an individual or an organism, excluding pathology and disease. The detectable outward manifestations of a specific genotype. (Experimental Factor Ontology, EFO_0000651)
